Myc-102
Homo sapiens, Probes & Drugs

Targets (7):
- DNAB: biochemical pActivity 5.31
- KDM4A (lysine demethylase 4A): biochemical pActivity 4.74
- KDM4C (lysine demethylase 4C): biochemical pActivity 6.12
- KMT2A (lysine methyltransferase 2A): biochemical pActivity 4.6
- MEN1 (menin 1): biochemical pActivity 4.6
- RAD51 (RAD51 recombinase): biochemical pActivity 5.38
- RORC (RAR related orphan receptor C): biochemical pActivity 4.93
